# VEGFA-VEGFR2 Pathway

Organism: Rattus norvegicus
Source: Reactome, Enrichment Map gene sets
Note: members projected from human orthologs

Genes (88):
Mapkapk2 Itgav Vav3 Plcg1 Prkacb Prr5 Them4 Vegfa Prkca Rac1 Akt3 Prkcz Baiap2 Ptk2 Pxn Axl Akt1 Shc2 Pik3r2 Calm3 Nck2 Trib3 Itgb3 Bcar1 Pik3r1
Prkcb Rasa1 Ncf1 Pak1 Pik3ca Wasf1 Rock1 Jup Elmo2 Mapk12 Ptk2b Ctnnd1 Cybb Shb Pdpk1 Wasf3 Rock2 Mlst8 Nckap1 Rictor Mapkapk3 Hras Nras Vav2 Mtor
Nckap1l Cyba Brk1 Pik3cb Ncf4 Mapkap1 Mapk13 Pak3 Src Sphk1 Wasf2 Kras Cdh5 Akt2 Mapk11 Nck1 Prkaca Ncf2 Cyfip1 Cyfip2 Prkcd Cdc42 Abi2 Hsp90aa1 Kdr
Cav1 Rhoa Abi1 Fyn Hspb1 Elmo1 Crk Nos3 Pak2 Vav1 Ctnnb1 Sh2d2a Mapk14

Identifier: 10184839
